trans-trismethoxy Resveratrol
Homo sapiens, Probes & Drugs

Targets (15):
- CYP1B1 (cytochrome P450 family 1 subfamily B member 1): biochemical pActivity 6.1
- NQO2 (N-ribosyldihydronicotinamide:quinone dehydrogenase 2): biochemical pActivity 4.84
- PTGS2 (prostaglandin-endoperoxide synthase 2): biochemical pActivity 5.78
- TRPA1 (transient receptor potential cation channel subfamily A member 1): cellular pActivity 5.64
- ALOX5 (arachidonate 5-lipoxygenase): biochemical pActivity 5.44; cellular pActivity 6.12
- AHR (aryl hydrocarbon receptor): biochemical pActivity 8.11
- ABCB1 (ATP binding cassette subfamily B member 1): cellular pActivity 4.7
- ABL1 (ABL proto-oncogene 1, non-receptor tyrosine kinase): cellular pActivity 4.8
- PTGS1 (prostaglandin-endoperoxide synthase 1): biochemical pActivity 5.91
- BCR (BCR activator of RhoGEF and GTPase): cellular pActivity 4.8
- ESR1 (estrogen receptor 1): cellular pActivity 6.58
- CYP1A2 (cytochrome P450 family 1 subfamily A member 2): biochemical pActivity 5.21
- TTR (transthyretin): biochemical pActivity 5.39
- CYP1A1 (cytochrome P450 family 1 subfamily A member 1): biochemical pActivity 6.08
- CYP19A1 (cytochrome P450 family 19 subfamily A member 1): biochemical pActivity 4.87
